Curated Gene Ontology annotations of one organism
Evidence codes: EXP inferred from experiment; IDA direct assay; NAS non-traceable author statement

defense response to bacterium (biological process, GO:0042742)
- P0DRJ1 (Serine protease inhibitor): involved in, IDA PMID:35716829
- U5T7E4 (Venom serine protease inhibitor BiVSPI): involved in, IDA PMID:24158004

defense response to fungus (biological process, GO:0050832)
- P0DRJ1: involved in, IDA PMID:35716829
- U5T7E4: involved in, IDA PMID:24158004

killing of cells of another organism (biological process, GO:0031640)
- P0DRJ1: involved in, IDA PMID:35716829
- U5T7E4: involved in, IDA PMID:24158004

venom-mediated suppression of fibrinolysis (biological process, GO:0140099)
- P0DRJ1: involved in, IDA PMID:35716829
- P0DRJ0 (Venom metalloprotease inhibitor): involved in, IDA PMID:33838314
- G3LH89 (Kunitz-type serine protease inhibitor Bi-KTI): involved in, IDA PMID:22359676

extracellular region (cellular component, GO:0005576)
- P0DRJ1: located in, IDA PMID:35716829
- B5U2W0 (Venom serine protease Bi-VSP): located in, EXP PMID:20454652
- U5T7E4: located in, IDA PMID:24158004
- P0DRJ0: located in, IDA PMID:33838314
- vCaE (Carboxylic ester hydrolase): located in, EXP PMID:33810599
- G3LH89: located in, NAS PMID:22359676

serine-type endopeptidase inhibitor activity (molecular function, GO:0004867)
- P0DRJ1: enables, IDA PMID:35716829
- U5T7E4: enables, IDA PMID:24158004
- P0DRJ0: enables, IDA PMID:33838314
- G3LH89: enables, IDA PMID:22359676

Organism: Bombus ignitus
